Organism: Homo sapiens
Source: miEAA, TransmiR Transcription factors precursor

microRNAs (1):
hsa-mir-663a

microRNA set: TDRD3
